Organism: Pseudomonas aeruginosa PAO1
Source: Gene Ontology annotations
Aspect: biological process
Evidence codes: IBA biological aspect of ancestor; IMP mutant phenotype

Genes annotated directly (2):
- PA2895 (hypothetical protein): involved in, IMP PMID:26620262
- PA4421 (cell division protein MraZ): involved in, IBA

GO term: negative regulation of DNA-templated transcription initiation
Any process that stops, prevents, or reduces the frequency, rate or extent of DNA-templated transcription initiation.
Identifier: GO:2000143
Synonyms: negative regulation of DNA-dependent transcription, initiation; negative regulation of DNA-templated transcription, initiation; negative regulation of initiation of DNA-dependent transcription; negative regulation of transcription initiation, DNA-dependent
Parent terms: is a negative regulation of DNA-templated transcription; is a regulation of DNA-templated transcription initiation
Regulates: negatively regulates DNA-templated transcription initiation
